transcription factor TFIID complex
Danio rerio, Gene Ontology annotations

A complex composed of TATA binding protein (TBP) and TBP associated factors (TAFs); the total mass is typically about 800 kDa. Most of the TAFs are conserved across species. In TATA-containing promoters for RNA polymerase II (Pol II), TFIID is believed to recognize at least two distinct elements, the TATA element and a downstream promoter element. TFIID is also involved in recognition of TATA-less Pol II promoters. Binding of TFIID to DNA is necessary but not sufficient for transcription initiation from most RNA polymerase II promoters.

Identifier: GO:0005669
Parent terms: is a RNA polymerase II transcription regulator complex; part of RNA polymerase II, holoenzyme
Aspect: cellular component
Evidence codes: IBA biological aspect of ancestor; IEA electronic annotation; ISS sequence or structural similarity

Genes annotated directly (6):
- taf4l (TATA-box binding protein associated factor 4 like): part of, IEA
- taf6l (TAF6-like RNA polymerase II, p300/CBP-associated factor (PCAF)-associated factor): part of, IEA
- taf9 (TAF9 RNA polymerase II, TATA box binding protein (TBP)-associated factor): part of, IBA
- taf8 (TAF8 RNA polymerase II, TATA box binding protein (TBP)-associated factor): part of, IEA; ISS; IBA
- taf4 (TATA-box binding protein associated factor 4): part of, IEA
- tbp (TATA box binding protein): part of, ISS

Genes annotated directly: part of, IEA; IBA (4):
- taf3 (TAF3 RNA polymerase II, TATA box binding protein (TBP)-associated facto)
- taf1 (TAF1 RNA polymerase II, TATA box binding protein (TBP)-associated factor)
- taf2 (TAF2 RNA polymerase II, TATA box binding protein (TBP)-associated factor)
- taf4b (TAF4B RNA polymerase II, TATA box binding protein (TBP)-associated factor)
